# carnitine transmembrane transporter activity (GO:0015226)

Organism: Homo sapiens
Source: miEAA, GO Annotations indirect mature

microRNAs (78):
hsa-let-7a-5p, hsa-let-7b-5p, hsa-let-7c-5p, hsa-let-7d-5p, hsa-let-7e-5p, hsa-let-7f-5p, hsa-let-7g-5p, hsa-let-7i-5p, hsa-miR-1-3p, hsa-miR-106b-5p, hsa-miR-124-3p, hsa-miR-1294, hsa-miR-148b-3p, hsa-miR-153-3p, hsa-miR-17-5p, hsa-miR-18a-3p, hsa-miR-1913, hsa-miR-194-5p, hsa-miR-202-3p, hsa-miR-20a-5p, hsa-miR-20b-5p, hsa-miR-2114-5p, hsa-miR-31-3p, hsa-miR-3120-3p, hsa-miR-3121-3p,
hsa-miR-3166, hsa-miR-324-3p, hsa-miR-329-3p, hsa-miR-335-5p, hsa-miR-3606-5p, hsa-miR-362-3p, hsa-miR-3658, hsa-miR-374b-3p, hsa-miR-378a-5p, hsa-miR-3941, hsa-miR-4276, hsa-miR-4458, hsa-miR-4500, hsa-miR-4511, hsa-miR-4522, hsa-miR-4524a-5p, hsa-miR-4524b-5p, hsa-miR-4712-3p, hsa-miR-4727-5p, hsa-miR-4764-5p, hsa-miR-4780, hsa-miR-4789-3p, hsa-miR-4798-3p, hsa-miR-5001-3p, hsa-miR-5190,
hsa-miR-519d-3p, hsa-miR-539-5p, hsa-miR-545-3p, hsa-miR-548a-3p, hsa-miR-548ar-3p, hsa-miR-548az-3p, hsa-miR-548b-3p, hsa-miR-548e-3p, hsa-miR-548f-3p, hsa-miR-548p, hsa-miR-548v, hsa-miR-5571-5p, hsa-miR-5588-3p, hsa-miR-5684, hsa-miR-570-3p, hsa-miR-582-3p, hsa-miR-585-5p, hsa-miR-603, hsa-miR-6738-3p, hsa-miR-6755-3p, hsa-miR-6879-3p, hsa-miR-6886-3p, hsa-miR-8069, hsa-miR-8485, hsa-miR-9-5p,
hsa-miR-93-5p, hsa-miR-938, hsa-miR-98-5p
